# TTLL5

Organism: Homo sapiens
Source: Harmonizome dataset Pathway Commons Protein-Protein Interactions
Set type: interacting protein
Association: protein-protein associations from low-throughput or high-throughput protein-protein interaction data
Measurement: association by data aggregation

tubulin tyrosine ligase-like family member 5. This gene encodes a member of the tubulin tyrosine ligase like protein family. This protein interacts with two glucocorticoid receptor coactivators, transcriptional intermediary factor 2 and steroid receptor coactivator 1. This protein may function as a coregulator of glucocorticoid receptor mediated gene induction and repression. This protein may also function as an alpha tubulin polyglutamylase.[provided by RefSeq, Feb 2010] (NCBI Entrez Gene Database, 23093)

Genes (6):
- UBC (ubiquitin C)
- TP53 (tumor protein p53)
- TP73 (tumor protein p73)
- CDKN1A (cyclin dependent kinase inhibitor 1A)
- CREB3 (cAMP responsive element binding protein 3)
- NRF1 (nuclear respiratory factor 1)

Link: http://www.ncbi.nlm.nih.gov/gene/23093
